Organism: Homo sapiens
Source: Harmonizome
curated annotations of genes with biological processes

MPST, TSTD1 (cyanate metabolic process; The chemical reactions and pathways involving cyanate, NCO-, the anion of cyanic acid. (Gene Ontology, GO_0009439))
NTMT1 (N-terminal peptidyl-serine methylation; The methylation of the N-terminal serine of proteins. (Gene Ontology, GO_0035570))
PON3 (regulation of cellular response to drug; Any process that modulates the frequency, rate or extent of cellular response to drug. (Gene Ontology, GO_2001038))
FUCA1, FUCA2, GBA2, GBA3, NAGA, NAT8 (glycosyl compound catabolic process; The chemical reactions and pathways resulting in the breakdown of glycosyl compound. (Gene Ontology, GO_1901658))
TAPBP (peptide stabilization; Any process involved in maintaining the structure and integrity of a peptide and preventing it from being degraded. (Gene Ontology, GO_0050822))
CEBPB, CRY2, SFRP4 (regulation of sodium-dependent phosphate transport; Any process that modulates the frequency, rate or extent of sodium-dependent phosphate transport. (Gene Ontology, GO_2000118))
CDKN2A, IRF7, MEF2C, NOD2, SELENOS, SIRT1 (regulation of macrophage apoptotic process; Any process that modulates the frequency, rate or extent of macrophage apoptotic process. (Gene Ontology, GO_2000109))
HNMT (histamine catabolic process; The chemical reactions and pathways resulting in the breakdown of histamine, a physiologically active amine, found in plant and animal tissue and released from mast cells as part of an allergic reaction in humans. (Gene Ontology, GO_0001695))
KIF3B (opsin transport; The directed movement of an opsin (a G-protein coupled receptor of photoreceptor cells) into, out of or within a cell, or between cells, or within a multicellular organism by means of some agent such as a transporter or pore. (Gene Ontology, GO_0036372))
SLC38A3, SLC38A7, SLC38A9 (asparagine transport; The directed movement of asparagine, alpha-aminosuccinamic acid, into, out of or within a cell, or between cells, by means of some agent such as a transporter or pore. (Gene Ontology, GO_0006867))
BMPR1A (positive regulation of cardiac ventricle development)
ENC1, MIDN, NFE2L2, PSME4 (proteasomal ubiquitin-independent protein catabolic process; The chemical reactions and pathways resulting in the breakdown of a protein or peptide by hydrolysis of its peptide bonds that is mediated by the proteasome but do not involve ubiquitin. (Gene Ontology, GO_0010499))
AASDHPPT, AASS (lysine biosynthetic process; The chemical reactions and pathways resulting in the formation of lysine, 2,6-diaminohexanoic acid. (Gene Ontology, GO_0009085))
SOX9 (male germ-line sex determination; The determination of sex and sexual phenotype in a male organism's germ line. (Gene Ontology, GO_0019100))
NME4, NME5, NT5C1A, UPP2 (glycosyl compound metabolic process; The chemical reactions and pathways involving glycosyl compound. (Gene Ontology, GO_1901657))
SPHK1 (sphingoid catabolic process; The chemical reactions and pathways resulting in the breakdown of sphingoids, any of a class of compounds comprising sphinganine and its homologues and stereoisomers, and derivatives of these compounds. (Gene Ontology, GO_0046521))
HNF1A, HNF1B (regulation of pronephros size; Any process that modulates the size of a pronephric kidney. (Gene Ontology, GO_0035565))
SLAMF8 (B-1 B cell lineage commitment)
CYP4F12, CYP4F2, CYP4F3, PTGR1 (leukotriene B4 metabolic process; The chemical reactions and pathways involving leukotriene B4, a leukotriene composed of (6Z,8E,10E,14Z)-eicosatetraenoic acid having (5S)- and (12R)-hydroxy substituents. (Gene Ontology, GO_0036102))
CTPS1, CTPS2, GMPS, PAICS, SHMT1, UMPS (nucleobase biosynthetic process; The chemical reactions and pathways resulting in the formation of a nucleobase, a nitrogenous base that is a constituent of a nucleic acid. (Gene Ontology, GO_0046112))
ARMC10, BNIPL, RFTN1, TMPRSS4 (regulation of growth rate; Any process that modulates the rate of growth of all or part of an organism. (Gene Ontology, GO_0040009))
CMPK2, DTYMK (dTDP biosynthetic process; The chemical reactions and pathways resulting in the formation of dTDP, deoxyribosylthymine diphosphate (2'-deoxyribosylthymine5'-diphosphate). (Gene Ontology, GO_0006233))
SLC5A8 (acetate transport)
MEF2C, SHOX2 (sinoatrial valve development)
CST3 (negative regulation of blood vessel remodeling; Any process that decreases the rate, frequency or extent of blood vessel remodeling, the reorganization or renovation of existing blood vessels. (Gene Ontology, GO_0060313))
MEF2C (cellular response to trichostatin A; Any process that results in a change in state or activity of a cell (in terms of movement, secretion, enzyme production, gene expression, etc.) as a result of a trichostatin A stimulus. (Gene Ontology, GO_0035984))
CHFR, TTK (meiotic spindle checkpoint signaling)
HAND1 (cardiac right ventricle formation; The developmental process pertaining to the initial formation of a right cardiac ventricle from unspecified parts. (Gene Ontology, GO_0003219))
PMCH (negative regulation of synaptic transmission, dopaminergic; Any process that stops, prevents, or reduces the frequency, rate or extent of dopaminergic synaptic transmission, the process of communication from a neuron to another neuron across a synapse using the neurotransmitter dopamine. (Gene Ontology, GO_0032227))
FBN1, GHRL, GHSR, NPY (positive regulation of response to food; Any process that activates, maintains, or increases the rate of a response to a food stimulus. (Gene Ontology, GO_0032097))

Collection: GO Biological Process Annotations 2025
